NADPH dehydrogenase (quinone) activity
Mus musculus, Gene Ontology annotations

Catalysis of the reaction: NADPH + H+ + a quinone = NADP+ + a quinol.

Identifier: GO:0008753
Parent terms: is a NAD(P)H dehydrogenase (quinone) activity; is a NADPH dehydrogenase activity
Aspect: molecular function
Evidence codes: IBA biological aspect of ancestor; IEA electronic annotation; ISO sequence orthology; ISS sequence or structural similarity

Genes annotated directly (8):
- Cbr4 (carbonyl reductase 4): enables, IEA; ISS; ISO
- Vat1 (vesicle amine transport 1): enables, ISS; IEA; ISO
- Aifm2 (apoptosis-inducing factor, mitochondrion-associated 2): enables, IEA
- Cbr1 (carbonyl reductase 1): enables, IEA
- Rtn4ip1 (reticulon 4 interacting protein 1): enables, IBA; ISO
- Nqo1 (NAD(P)H dehydrogenase, quinone 1): enables, ISS; ISO; IEA
- Vat1l (vesicle amine transport protein 1 like): enables, ISS
- Cbr3 (carbonyl reductase 3): enables, IEA; ISS; ISO
